Organism: Rattus norvegicus
Source: miEAA, GO Annotations indirect mature

microRNAs (1):
- rno-miR-290

microRNA set: glucosamine metabolic process (GO:0006041)
